# valine-tRNA ligase activity

Organism: Arabidopsis thaliana
Source: Gene Ontology annotations
Aspect: molecular function
Evidence codes: IBA biological aspect of ancestor; IEA electronic annotation

Catalysis of the reaction: L-valine + ATP + tRNA(Val) = L-valyl-tRNA(Val) + AMP + diphosphate + 2 H+.

Genes annotated directly (3):
- AT1G27160 (valyl-tRNA synthetase / valine-tRNA ligase-like protein): enables, IEA
- TWN2 (valyl-tRNA synthetase / valine-tRNA ligase (VALRS)): enables, IEA; IBA
- EMB2247 (protein EMBRYO DEFECTIVE 2247): enables, IEA; IBA

Identifier: GO:0004832
Synonyms: valyl-tRNA synthetase activity
Parent terms: is a aminoacyl-tRNA ligase activity
